Organism: Mus musculus
Source: Alliance of Genome Resources curated wild-type expression
Aspect: anatomical structure

Genes expressed here (3):
- Hnf4a (hepatic nuclear factor 4, alpha): (TS24, immunohistochemistry) PMID:18803630
- Hnf1a (HNF1 homeobox A): (TS24, immunohistochemistry) PMID:18803630
- Dach1 (dachshund family transcription factor 1): (TS24, immunohistochemistry) PMID:11543628

Structure: nephron epithelium
Identifier: EMAPA:38000
Parent terms: part of nephron
